# PRKCG

Organism: Homo sapiens
Source: miEAA, NPInter mature

microRNAs (9):
- hsa-miR-3156-5p
- hsa-miR-455-3p
- hsa-miR-378a-3p
- hsa-miR-1972
- hsa-miR-1226-3p
- hsa-miR-143-3p
- hsa-miR-1229-3p
- hsa-miR-764
- hsa-miR-1305
